# RHOT1

Organism: Homo sapiens
Source: miEAA, NPInter mature

microRNAs (146):
- hsa-miR-106a-3p
- hsa-miR-106b-3p
- hsa-miR-1183
- hsa-miR-122-3p
- hsa-miR-1226-3p
- hsa-miR-1237-3p
- hsa-miR-1248
- hsa-miR-1260a
- hsa-miR-1260b
- hsa-miR-1267
- hsa-miR-1283
- hsa-miR-1299
- hsa-miR-130a-3p
- hsa-miR-130b-3p
- hsa-miR-1323
- hsa-miR-144-3p
- hsa-miR-146a-3p
- hsa-miR-148a-3p
- hsa-miR-148b-3p
- hsa-miR-16-1-3p
- hsa-miR-17-3p
- hsa-miR-186-3p
- hsa-miR-187-3p
- hsa-miR-18a-3p
- hsa-miR-18b-5p
- hsa-miR-1911-3p
- hsa-miR-199a-5p
- hsa-miR-199b-5p
- hsa-miR-19b-1-5p
- hsa-miR-200b-3p
- hsa-miR-200c-3p
- hsa-miR-202-3p
- hsa-miR-204-5p
- hsa-miR-205-3p
- hsa-miR-2054
- hsa-miR-20b-3p
- hsa-miR-211-5p
- hsa-miR-2116-3p
- hsa-miR-214-3p
- hsa-miR-216b-5p
- hsa-miR-219a-1-3p
- hsa-miR-22-3p
- hsa-miR-221-3p
- hsa-miR-222-3p
- hsa-miR-25-3p
- hsa-miR-26b-3p
- hsa-miR-28-3p
- hsa-miR-29b-2-5p
- hsa-miR-300
- hsa-miR-301a-3p
- hsa-miR-301b-3p
- hsa-miR-3074-3p
- hsa-miR-30c-1-3p
- hsa-miR-30c-2-3p
- hsa-miR-3119
- hsa-miR-3129-5p
- hsa-miR-3139
- hsa-miR-3145-3p
- hsa-miR-3158-3p
- hsa-miR-3163
- hsa-miR-3176
- hsa-miR-3198
- hsa-miR-32-3p
- hsa-miR-320e
- hsa-miR-326
- hsa-miR-330-3p
- hsa-miR-33a-3p
- hsa-miR-345-5p
- hsa-miR-34c-3p
- hsa-miR-362-3p
- hsa-miR-3666
- hsa-miR-367-3p
- hsa-miR-375-3p
- hsa-miR-379-3p
- hsa-miR-380-3p
- hsa-miR-381-3p
- hsa-miR-383-5p
- hsa-miR-4253
- hsa-miR-4257
- hsa-miR-4273
- hsa-miR-4283
- hsa-miR-429
- hsa-miR-4291
- hsa-miR-4293
- hsa-miR-4295
- hsa-miR-4458
- hsa-miR-449a
- hsa-miR-449b-3p
- hsa-miR-4500
- hsa-miR-454-3p
- hsa-miR-4735-5p
- hsa-miR-483-3p
- hsa-miR-489-3p
- hsa-miR-493-3p
- hsa-miR-494-3p
- hsa-miR-499a-3p
- hsa-miR-509-3-5p
- hsa-miR-509-3p
- hsa-miR-512-3p
- hsa-miR-513a-3p
- hsa-miR-514a-3p
- hsa-miR-514b-3p
- hsa-miR-517-5p
- hsa-miR-518c-3p
- hsa-miR-518d-3p
- hsa-miR-518e-3p
- hsa-miR-518f-3p
- hsa-miR-519a-3p
- hsa-miR-519b-3p
- hsa-miR-519c-3p
- hsa-miR-519d-3p
- hsa-miR-520c-3p
- hsa-miR-520d-3p
- hsa-miR-522-3p
- hsa-miR-523-3p
- hsa-miR-524-3p
- hsa-miR-526a-5p
- hsa-miR-526b-3p
- hsa-miR-532-3p
- hsa-miR-541-3p
- hsa-miR-548k
- hsa-miR-548l
- hsa-miR-548o-3p
- hsa-miR-550a-5p
- hsa-miR-578
- hsa-miR-580-3p
- hsa-miR-597-5p
- hsa-miR-610
- hsa-miR-623
- hsa-miR-624-3p
- hsa-miR-628-3p
- hsa-miR-630
- hsa-miR-637
- hsa-miR-650
- hsa-miR-653-5p
- hsa-miR-7-1-3p
- hsa-miR-7-2-3p
- hsa-miR-708-3p
- hsa-miR-761
- hsa-miR-762
- hsa-miR-764
- hsa-miR-877-3p
- hsa-miR-888-3p
- hsa-miR-9-5p
- hsa-miR-93-3p
- hsa-miR-942-5p
